# MXD3 (MAX dimerization protein 3)

Organism: Homo sapiens
Source: ChEA3 tissue library, other lower GI
Content: genes co-expressed with the factor in samples of this tissue

Co-expressed genes (300):
UBE2C, AURKB, CDC20, CALB2, C19orf48P, CDCA3, BIRC5, PTTG1, H2AZ1, ITFG2, CKS2, PIMREG, CCNB2, MZT2B, MDK, IP6K2, XRCC1, GTSE1, SNRPA, SEZ6L2, WBP1, BANF1, UQCC2, RNASEH2A, TROAP,
H2AX, UBE2S, KLF2P2, MZT2A, NRM, NT5DC2, NME3, RPS28, SIVA1, BEX3, CA11, TMEM9, TK1, UBE2T, PAGE4, COMMD4, CSNK2B, CENPS-CORT, SPC24, CDKN3, PHPT1, PFDN5, CDCA5, NMT2, RPS14,
H4C3, DBP, ING4, SGF29, PEMT, CDCA8, CKLF, HMGXB4, TCEA2, NME4, RPS27L, MEA1, UBXN1, UQCRH, G6PC3, LAGE3, PLEKHH3, APOBEC3C, LSM7, CUTA, RBMX2, MRPS21, COX6C, RPL37, HIRIP3,
SEC11A, RPL34, C12orf57, NSA2, PPIH, USP11, ERGIC3, MYL6B, HSD17B14, CZIB, RFX1, HAUS8, RPS20, ATP5MC2, NUDT1, DNAJC4, CDK4, SLC25A11, PSMG3, NCAPH2, SNRPD2, LYRM4, SNRPD3, TECR, DDAH2,
PSMC3, SPC25, RPL36AL, KIF22, ATP5PO, BCL2L12, COX7C, RAB24, SFI1, PHF5A, RPL36, CDT1, SNX17, GET3, DCTN3, NACA, WDR83OS, POLR2G, PARK7, KDELR1, ATP5MG, SNRPB2, CEP131, TRIP6, CPNE1,
ANKRD13B, HMGB2, TXN, MTG1, COPS9, S100A13, TBCA, SSR2, PCLAF, PRDX2, POLR2J, SLC1A4, RPS25, PGP, SNRPB, RPS15A, SNRPF, SELENOH, ISYNA1, RPL19, RPL39L, YIPF3, RPL6, TACC3, KLK4,
NDUFB11, SNHG32, GNL1, NABP2, CDCA4, COMMD6, RPS9, TMEM256, ELOF1, AP2S1, PA2G4, RPP21, TAF11, SIX5, SUMO2, MPG, ATP5MF, IFI27L2, PYCARD, CNPY3, TIMM8B, CMSS1, PIN4, RPS21, RPL11,
RPS29, HCFC1R1, TP53, PAFAH1B3, RPS15, POU2AF3, CLTA, AKR1B1, PLTP, TRAPPC2L, SF3B6, SELENOW, TMEM18, WBP4, FDXR, F10, TMSB4XP4, RPL38, TMSB15A, MRPL57, TCF25, RNASEH2C, SNRPN, PKMYT1, RPL27A,
EMC9, SNRPD1, PDAP1, SRP14, CDC37, EEF1D, PTRHD1, NPC2, ARF5, RPS13, THAP7, MRPL48, RANBP1, IGFBP2, MRPS6, ISOC2, ATP5MC1, LMF1, LDOC1, MRPL55, ECM1, ZNF703, MRPL51, BOK, NHP2,
CCDC28B, GPS1, TADA3, TCEAL5, COX6B1, LSM3, BTF3, PSMB4, RPL29, KLHL22, ESS2, TMA16, PRMT1, IDH3G, U2AF1, FAM32A, BACC1, BCKDK, RPL30, TXN2, GTF2F1, RPL18, UXT, HIGD2A, DDX39A,
TMEM201, PTOV1, RPL31, NUBP2, TRMT112, YIF1A, PLK1, VKORC1, RBM8A, USE1, POLR2F, SARNP, VPS28, OXLD1, FMC1, NDUFB8, IFITM1, NDUFAF3, TOMM7, CHID1, HSD11B1L, ELP6, RPS23, TCEAL9, OTUB1,
FRG1, PQBP1, RNF121, SAC3D1, CHCHD10, RPAIN, STRA13, NRDE2, GABARAP, NEDD8, RAB34, PNKD, SCNM1, SSR4, NDUFA12, NDUFA2, BAD, RPLP1, FLYWCH2, NUTF2, MRPL53, NUDT2, LSM4, NAGK, ANAPC11
